# trichodontoosseous syndrome

Organism: Rattus norvegicus
Source: Rat Genome Database disease ontology annotations
Evidence codes: ISO sequence orthology

A syndrome characterized by curly kinky hair at birth, enamel hypoplasia, taurodontism, thickening of cortical bones and variable expression of craniofacial morphology that has material basis in heterozygous mutation in the DLX3 gene on chromosome 17q21.33.

Genes annotated directly (1):
- Dlx3 (distal-less homeobox 3): ISO from OMIM; ISO from ClinVar PMID:17950683

Identifier: DOID:0111565
Synonyms: TDO; TDO syndrome; tricho-dento-osseous syndrome
Parent terms: is a autosomal dominant disease; is a syndrome; is a hair disease; is a dental enamel hypoplasia; is a Craniofacial Abnormalities
